# GO0000375 rna splicing via transesterification reactions

Organism: Mus musculus
Source: miEAA, miRWalk GO mature

microRNAs (3):
- mmu-miR-136-5p
- mmu-miR-15a-5p
- mmu-miR-181a-5p
